Structure: ABarappaap
Species: Caenorhabditis elegans
Database: WormBase anatomy annotations
Description: embryonic cell
Identifier: WBbt:0006103
Parent terms: is a embryonic cell

Genes expressed here (5):
- myrf-2 (Myelin regulatory factor homolog 2, N-terminal): WBPaper00040986
- egl-18 (Putative transcription factor egl-18): WBPaper00004833
- zip-8 (bZIP transcription factor 8): WBPaper00040986
- elt-6 (Transcription factor elt-6): WBPaper00004833
- hcp-3 (Histone H3-like centromeric protein hcp-3): enriched, WBPaper00061340 | uncertain, WBPaper00005281

Genes expressed here: enriched, WBPaper00061340 (299):
T24C4.2, lnp-1, slx-1, osta-2, nep-24, H05C05.1, M163.8, bath-9, srsx-40, ops-1, clec-266, his-24, fbxb-66, fbxb-62, npp-2, lin-25, T14G10.8, B0284.3, gos-28, mfsd-13.1, F54D5.5, H09G03.1, F55G7.1, ced-8, T09B4.5,
W01D2.3, sgo-1, Y49F6C.2, K05F6.14, nosr-1, bath-38, W10D9.1, attf-2, lid-1, csc-1, ddl-2, F54F7.6, Y43B11AL.1, C33E10.1, Y37A1A.4, str-209, snu-23, imb-1, mars-1, dcp-66, ceh-27, fbxa-201, mig-22, osr-1, W03G11.4,
fah-1, Y9D1A.2, C29F7.3, sap-49, tth-1, T10G3.8, spch-3, eat-17, F14F9.8, ndc-80, gtap-2, F19D8.2, F14F9.5, pif-1, frg-1, fre-1, aph-2, Y108G3AL.2, Y105C5A.24, pis-1, aakg-1, F09G2.2, Y71F9AL.7, F40H3.6, C47D12.4,
F08G2.7, cutl-25, F17E9.16, ltd-1, C32B5.18, Y106G6H.14, gyg-2, nlp-59, C07E3.8, flp-13, F36H5.13, C08F1.10, C45G7.4, ztf-29, Y53F4B.43, hmg-1.2, atz-1, gpa-8, Y37E3.30, T01E8.1, capg-2, bath-10, ZK512.1, phf-10, C43G2.3,
hmr-1, smgl-2, H12D21.10, arp-6, dep-1, K10C3.4, R144.13, F58H1.5, memo-1, C17E4.10, R102.10, fbxb-91, T28C6.11, T04G9.4, hmg-1.1, Y73F8A.13, set-23, F59B1.8, thoc-1, adt-1, K02B12.6, sem-2, F40G9.5, vab-8, ZK643.2,
Y39E4B.10, C50F4.4, K03H1.9, Y45G5AM.7, cyk-1, ceh-30, spi-1, fbxb-108, xpg-1, W02F12.4, ints-1, F16B12.5, snr-3, sfxn-2, D2096.7, C10B5.1, cest-17, knl-2, F36H5.8, flh-3, T27A1.2, ZC250.2, F40G9.15, cdk-7, sdz-7,
pdi-2, daf-2, ZK816.1, F44F1.6, fbxb-93, Y46G5A.8, kal-1, C48D1.1, ymel-1, ksr-1, pha-4, cyb-3, igcm-3, C33A11.2, F53H1.4, T22C1.5, htz-1, F28H1.1, fbxc-40, uev-3, ztf-22, F56F4.3, kbp-2, knl-3, F15A4.2,
bub-3, mat-3, fbxb-90, enee-1, fbxb-101, hcp-4, gpa-9, hlh-19, nhr-287, C24H12.1, ZK909.6, fbxc-25, nhr-25, cyb-1, csn-1, psf-3, F56H9.2, glb-27, fbxb-54, hil-2, Y65A5A.1, Y75B8A.18, C07D10.5, plp-2, C34H4.5,
lipl-7, T05H4.11, prdx-2, lips-10, Y53F4B.9, C01A2.1, sqv-5, gadr-5, nth-1, T26A8.4, fkb-7, Y92H12BL.1, sul-1, Y22D7AL.6, W04A8.1, H03G16.5, hrpa-1, dex-1, gcna-1, F59E12.1, JC8.7, C53A5.9, ham-2, hil-3, mif-1,
W04A8.4, spin-4, T11B7.2, gbb-2, cutl-16, tost-1, sex-1, col-118, ugt-65, M03B6.4, clec-1, mboa-3, nrde-1, algn-14, ced-9, F26F4.8, C33D9.13, tiar-2, Y46G5A.7, fbxc-31, T25B9.3, mltn-12, skpo-1, srlf-13, Y50D7A.1,
axl-1, F32E10.5, cya-1, M01G5.1, K10H10.10, W06D11.1, rsa-2, Y43F4A.1, comt-2, damt-1, scc-3, cutl-9, tftc-5, C32B5.7, C08B11.9, zen-4, shc-2, T03F1.6, snu-66, txbp-3, mans-2, Y50E8A.5, F45E10.2, let-504, skr-21,
T28B8.1, K11D12.12, B0285.3, srd-32, ceh-21, hcp-2, cyn-8, snap-29, fbxb-63, tcl-2, nhr-67, cyk-4, R04E5.9, toe-2, T24H7.8, Y69A2AR.28, ztf-18, C05G5.5, cav-1, C05C8.5, F40G9.6, ctf-18, xpd-1, C16C4.18
